Soft Skin
Homo sapiens, Harmonizome dataset DisGeNET Gene-Phenotype Associations

Subjective impression of increased softness upon palpitation of the skin. (Human Phenotype Ontology, HP_0000977)

Link: https://www.disgenet.org/browser/0/1/0/C1844592
Set type: phenotype
Association: gene-phenotype associations curated from genetic association studies
Measurement: genetic association by data aggregation from genome-wide association and other genetic association studies

Genes (22):
- TNXB (tenascin XB)
- MLXIPL (MLX interacting protein like)
- PAX2 (paired box 2)
- EDA (ectodysplasin A)
- KIF22 (kinesin family member 22)
- COL1A2 (collagen type I alpha 2 chain)
- PLOD1 (procollagen-lysine,2-oxoglutarate 5-dioxygenase 1)
- ABL1 (ABL proto-oncogene 1, non-receptor tyrosine kinase)
- SPARC (secreted protein acidic and cysteine rich)
- ATP7A (ATPase copper transporting alpha)
- PRDM5 (PR/SET domain 5)
- FKBP14 (FKBP prolyl isomerase 14)
- PEX1 (peroxisomal biogenesis factor 1)
- TGFBR1 (transforming growth factor beta receptor 1)
- ELN (elastin)
- C1R (complement C1r)
- COL5A1 (collagen type V alpha 1 chain)
- ZNF469 (zinc finger protein 469)
- KCNH1 (potassium voltage-gated channel subfamily H member 1)
- COL1A1 (collagen type I alpha 1 chain)
- ATP6V1B2 (ATPase H+ transporting V1 subunit B2)
- EFEMP2 (EGF-like fibulin extracellular matrix protein 2)
